Organism: Homo sapiens
Source: Human Phenotype Ontology gene annotations

Genes with this phenotype in their diseases (26):
- ATAD1 (ATPase family AAA domain containing 1): Hereditary hyperekplexia (ORPHA:3197, very frequent)
- ATP7A (ATPase copper transporting alpha): Occipital horn syndrome (ORPHA:198, frequent)
- CARD8 (caspase recruitment domain family member 8): inflammatory bowel disease 30 (OMIM:619079)
- CARMIL2 (capping protein regulator and myosin 1 linker 2): severe combined immunodeficiency due to CARMIL2 deficiency (OMIM:618131, 5/7)
- CDKN1B (cyclin dependent kinase inhibitor 1B): Multiple endocrine neoplasia type 4 (ORPHA:276152, frequent)
- ELF4 (E74 like ETS transcription factor 4): autoinflammatory syndrome, familial, X-linked, Behcet-like 2 (OMIM:301074, 1/2)
- FERMT1 (FERM domain containing kindlin 1): Kindler epidermolysis bullosa (ORPHA:2908, frequent)
- GLRA1 (glycine receptor alpha 1): Hereditary hyperekplexia (ORPHA:3197, very frequent)
- GLRB (glycine receptor beta): Hereditary hyperekplexia (ORPHA:3197, very frequent)
- GPHN (gephyrin): Hereditary hyperekplexia (ORPHA:3197, very frequent)
- GRB10 (growth factor receptor bound protein 10): Silver-Russell syndrome due to maternal uniparental disomy of chromosome 7 (ORPHA:96182, occasional)
- IARS1 (isoleucyl-tRNA synthetase 1): Growth delay-intellectual disability-hepatopathy syndrome (ORPHA:541423, occasional)
- LMX1B (LIM homeobox transcription factor 1 beta): 9q33.3q34.11 microdeletion syndrome (ORPHA:495818, occasional)
- MEN1 (menin 1): multiple endocrine neoplasia type 1 (OMIM:131100)
- MYH11 (myosin heavy chain 11): visceral myopathy 2 (OMIM:619350, 5/8)
- PGM3 (phosphoglucomutase 3): PGM3-CDG (ORPHA:443811, very rare)
- PHGDH (phosphoglycerate dehydrogenase): 3-phosphoglycerate dehydrogenase deficiency, infantile/juvenile form (ORPHA:79351, occasional)
- PSPH (phosphoserine phosphatase): 3-phosphoserine phosphatase deficiency, infantile/juvenile form (ORPHA:79350, occasional)
- REL (REL proto-oncogene, NF-kB subunit): immunodeficiency 92 (OMIM:619652, 1/1)
- RPL11 (ribosomal protein L11): Diamond-Blackfan anemia 7 (OMIM:612562)
- SLC2A10 (solute carrier family 2 member 10): Arterial tortuosity syndrome (ORPHA:3342, occasional)
- SLC6A5 (solute carrier family 6 member 5): Hereditary hyperekplexia (ORPHA:3197, very frequent)
- STXBP1 (syntaxin binding protein 1): 9q33.3q34.11 microdeletion syndrome (ORPHA:495818, occasional)
- TCF4 (transcription factor 4): Pitt-Hopkins syndrome (ORPHA:2896, very frequent)
- TRAPPC11 (trafficking protein particle complex subunit 11): autosomal recessive limb-girdle muscular dystrophy type R18 (OMIM:615356, very rare)
- ZFX (zinc finger protein X-linked): intellectual developmental disorder, X-linked, syndromic 37 (OMIM:301118, 1/18)

Genes in whose patients this phenotype was looked for and not seen (1):
- PPFIA3 (PPFI scaffold protein A3): PPFIA3-related neurodevelopmental disorder (OMIM:621122, 0/3)

Further genes annotated to more specific terms (17):
SMAD3, IPO8, SMAD2, FEM1B, TGFB3, KDM6B, DSG1, RNF31, DOCK8, STAT6, IL17RC, TGFB1, PIK3CD, TGFBR2, TGFBR1, STAT3, TGFB2

Phenotype: Esophagitis
Inflammation of the esophagus.
Identifier: HP:0100633
Synonyms: Inflammation of the esophagus; Inflammation of the oesophagus; Oesophagitis
Parent terms: is a Abnormal esophagus morphology; is a Gastrointestinal inflammation
Child terms with annotated genes: Candida esophagitis (5); Eosinophilic infiltration of the esophagus (14)
